Transcription factor: Rxra (retinoid X receptor alpha)
Species: Mus musculus
Database: TFLink, small-scale evidence

Targets (13):
- Abcc2 (ATP-binding cassette, sub-family C member 2): chromatin immunoprecipitation assay, inferred by curator [GTRD, TRRUST]; PMID 12145812, 29087512, 27924024
- Cyp2b10 (cytochrome P450, family 2, subfamily b, polypeptide 10): inferred by curator [TRRUST]; PMID 29087512, 25542016
- Cyp26a1 (cytochrome P450, family 26, subfamily a, polypeptide 1): inferred by curator [TRRUST]; PMID 9442090, 29087512
- Mttp (microsomal triglyceride transfer protein): chromatin immunoprecipitation assay, inferred by curator [GTRD, TRRUST]; PMID 29087512, 12777384, 27924024
- Nr0b2 (nuclear receptor subfamily 0, group B, member 2): chromatin immunoprecipitation assay, inferred by curator [GTRD, TRRUST]; PMID 23546875, 29087512, 27924024
- Srebf1 (sterol regulatory element binding transcription factor 1): chromatin immunoprecipitation assay, inferred by curator [GTRD, TRRUST]; PMID 27924024, 17531980, 18202130, 29087512, 16112614
- Abcb11 (ATP-binding cassette, sub-family B member 11): chromatin immunoprecipitation assay, inferred by curator [GTRD, TRRUST]; PMID 23546875, 29087512, 27924024
- Lipe (lipase E, hormone sensitive type): chromatin immunoprecipitation assay, inferred by curator [GTRD, TRRUST]; PMID 27924024, 29087512, 17134676
- Amelx (amelogenin, X-linked): inferred by curator [TRRUST]; PMID 9189625, 29087512
- Pcx (pyruvate carboxylase): inferred by curator [TRRUST]; PMID 15917242, 29087512
- Mpo (myeloperoxidase): chromatin immunoprecipitation assay, inferred by curator [GTRD, TRRUST]; PMID 16956579, 29087512, 27924024
- Dr1 (down-regulator of transcription 1): chromatin immunoprecipitation assay, inferred by curator [GTRD, TRRUST]; PMID 29087512, 12777384, 27924024
- Cyp7a1 (cytochrome P450, family 7, subfamily a, polypeptide 1): chromatin immunoprecipitation assay, inferred by curator [GTRD, TRRUST]; PMID 10777541, 29087512, 27924024
